# VENTX (VENT homeobox)

Organism: Homo sapiens
Source: ChEA3 tissue library, liver
Content: genes co-expressed with the factor in samples of this tissue

Co-expressed genes (300):
LILRA5, RPH3A, RNASE3, RP11-727F15.14, RNASE2, SIGLEC10, PIK3R6, SIGLEC11, GHRL, SIGLEC16, C3orf86P, LILRA2, FUT4, EEF1DP2, RPL23AP87, ZNF969P, RP11-497H16.7, AC018755.18, ZBTB32, CCDC200, LILRA6, ZFP92, RP11-206L10.8, SPAAR, RSU1P2,
AC144568.4, PPP1R2P1, RP3-454G6.2, AC093642.5, CTB-20D2.1, ADIPOQ, RRN3P2, RP11-1036E20.7, SAA2-SAA4, LRTM3, RP11-848G14.2, AC092798.2, FAM184B, ATCAY, CD99P1, OR7E47P, PKD1L3, COX7BP2, RP11-478C6.2, RP11-104G3.2, UBE2Q2P1, AC156455.2, FAM187B2P, LILRA3, RP11-69H7.2,
SPDYE18, AC005779.2, SEPTIN14P19, CEP164P1, API5P2, TRGV2, CFAP99, ANKRD7, AC000095.12, LINC00674, FDPSP3, RP11-741G21.1, SLC71A3P, SEPTIN7P6, KIAA0040, OR5AK2, PARGP1, RP11-98L12.2, RP11-343C2.9, BMS1P7, AC023908.1, ZP3RP, RP11-212P7.1, RIOX1, OR5AK1P,
RP11-252A24.2, FADS2B, MED28P7, SIGLEC22P, AC004381.8, ANKRD20A17P, RP11-697N18.3, TEX12, AL365273.1, CR848007.2, ADGRE1, CA5B, HNRNPA1P7, AC025263.3, RP11-343C2.7, SPATA20P1, HNRNPCP2, NT5C1B, PCBP2P1, RP11-353N4.5, RP11-84A14.6, MUC22, CCPG1, RP11-508N22.9, RP5-1065J22.4,
RP11-403I13.4, IGKJ2, HRH2, ST13P5, NKX6-2, RP11-100G15.12, RP11-236F9.2, BP-2171C21.2, FAM238A, RPS21P4, ZC3H10, RPL13P6, PGA5, RP11-128B16.5, BMS1P2, SCIMP, AC007389.1, RP5-937E21.8, ERICH6, RP11-574K11.31, ABHD16A, PPP1R2P2, CTD-2547E10.6, ADAM20P1, AC007228.8,
TRBV27, ATE1OSP, CTC-490E21.12, PSMB3P2, HCG27, RPL23AP57, RP11-335G20.7, ADAD2, RP11-6B6.3, PFN1P3, GLUD1P2, RP11-407P15.1, CALML3, Z97634.3, RP11-505K9.4, SPINK7, ULK4P2, RP3-465N24.5, SUGT1P1, HCG22, CCDC179, SCGB1A1, RP5-1099D15.1, SPTLC1P1, PSPC1P1,
FAM25A, RPL23AP51, TNFRSF13B, BMS1P21, ULK4P1, HSFY2, XX-FW81066F1.2, AC130709.1, MRPL35P3, SLC25A52, RP11-1221G12.2, ASB15, IDI2, RP11-382B18.5, LRRC74BNL, GNRHR, SUGT1P2, RPL23AP34, RP13-210D15.4, AC243587.1, HMGN2P5, RP11-551L14.4, MYOT, RPL23AP53, RP11-23J9.7,
HNRNPA1P62, R3HDM2, RP4-614O4.11, GLUD1P6, DCP1A, RP11-403I13.9, CHRNB2, RP11-605P22.1, CLCA4, TSSK1B, RP11-157L3.6, HCAR2, RP11-464D20.2, BP-2189O9.2, RP11-369J21.13, YTHDF3, CLDN34, RP11-214K3.25, ZNF19, LMAN1L, GPR79P, IMPA1P1, CLCP1, WASHC2FP, ESRRAP2,
ZNF705EP, OR2C3, RP11-15B24.3, IGHE, CH17-478G19.2, H3P4, RP11-52B19.10, CTD-2285G11.1, RP11-342A23.1, IFITM4P, RP11-381O7.3, LRRC77P, LDHAL6B, MIPEPP3, RP11-25H11.1, PRIM2, OAZ3, BMS1P4, FAM238B, SLC6A21P, MRPL35P2, CTD-2313N18.7, RP11-574E24.3, MT1CP, AC073135.8,
CICP6, LRRC7, REP15, RP4-777O23.3, RP11-495P10.10, RP11-303G3.6, MISFA, PTCHD3P1, AC018735.1, PGBD4P3, TRIM26BP, RP11-123K3.4, PPP1R2B, UBE2L2, ADRB3, RP11-262H14.11, RPS10P16, PFN1P6, CTD-2207L17.1, SYNJ2BP-COX16, ANTXRLP1, CA3, FAM91A3P, GJA9, RAB40AL,
OFD1P6Y, RP11-553K23.2, NUS1P2, SCAMP1, AC108938.5, AC016582.2, AP002884.2, RBBP4P2, RSPH10B, AC213203.1, RP11-73B2.6, INSL6, RP11-795F19.5, ARMH4, RP11-10G12.2, RP11-134G8.6, PYY2, FDPSP7, LMOD2, LINC02881, RP11-346J10.2, RP11-204M4.2, CC2D2B, OR6E1P, ENPP7P4,
FAM91A1, RP11-274B21.13, RP11-763B22.3, LIAT1, FXYD6-FXYD2, RP11-475I24.9, RP11-613H2.1, VPS11, PPP2R2D, AC010091.1, UBXN8, LINC03124, CTC-250P20.2, FAM25BP, ZNF267, ENPP7P1, IGKJ1, DFFBP1, OR6M3P, DEFB109D, HMGN2P28, PFN1P4, CCDC196, ST3GAL1P1, RNF2P1
